# Fluoxetine Metabolism Pathway

Organism: Mus musculus
Source: SMPDB, Enrichment Map gene sets
Note: members projected from human orthologs

Genes (4):
- Cyp2c50 (cytochrome P450, family 2, subfamily c, polypeptide 50)
- Cyp2d22 (cytochrome P450, family 2, subfamily d, polypeptide 22)
- Cyp3a16 (cytochrome P450, family 3, subfamily a, polypeptide 16)
- Slc6a4 (solute carrier family 6 (neurotransmitter transporter, serotonin), member 4)

Identifier: SMP0000646
